# open-angle glaucoma

Organism: Caenorhabditis elegans
Source: Alliance of Genome Resources disease annotations
Evidence codes: IEA electronic annotation

A glaucoma characterized by optic nerve damage resulting in progressive loss of visual field and increased pressure in the eye due to trabecular blockage.

Associated genes (12):
- bre-1 (GDP-mannose 4,6 dehydratase 1): implicated via orthology, IEA based on GMDS (Hsa)
- cof-2 (Olfactomedin-like domain-containing protein): implicated via orthology, IEA based on MYOC (Hsa), Myoc (Mmu)
- gmd-2 (GDP-mannose 4,6 dehydratase 2): implicated via orthology, IEA based on GMDS (Hsa)
- haf-7 (HAlF transporter (PGP related)): implicated via orthology, IEA based on TAP1 (Hsa)
- haf-8 (HAlF transporter (PGP related)): implicated via orthology, IEA based on TAP1 (Hsa)
- mec-6 (Mechanosensory abnormality protein 6): implicated via orthology, IEA based on PON1 (Hsa)
- mthf-1 (putative methylenetetrahydrofolate reductase (NADPH)): implicated via orthology, IEA based on MTHFR (Hsa)
- poml-2 (Arylesterase): implicated via orthology, IEA based on PON1 (Hsa)
- poml-3 (SMP-30/Gluconolactonase/LRE-like region domain-containing protein): implicated via orthology, IEA based on PON1 (Hsa)
- poml-4 (Arylesterase): implicated via orthology, IEA based on PON1 (Hsa)
- unc-122 (Olfactomedin-like domain-containing protein): implicated via orthology, IEA based on Myoc (Mmu)
- unc-62 (Homeobox protein unc-62): implicated via orthology, IEA based on MEIS2 (Hsa)

Further genes annotated to more specific terms (28):
- gst-10 (Glutathione S-transferase P 10;glutathione transferase)
- lrp-1 (Low-density lipoprotein receptor-related protein)
- tyr-5 (Tyrosinase copper-binding domain-containing protein)
- gln-2 (putative glutamine synthetase)
- gln-5 (glutamine synthetase)
- cav-1 (Caveolin;Caveolin-1)
- Y45F10D.7 (Small-subunit processome Utp21 domain-containing protein)
- gst-23 (Glutathione S-transferase)
- gln-1 (glutamine synthetase)
- gln-6 (glutamine synthetase)
- zmp-5 (Peptidase metallopeptidase domain-containing protein)
- glt-4 (Amino acid transporter;Putative sodium-dependent excitatory amino acid transporter glt-4)
- gln-3 (Glutamine synthetase;glutamine synthetase)
- cki-2 (Cyclin-dependent kinase inhibitor domain-containing protein)
- hsp-60 (Chaperonin homolog Hsp-60, mitochondrial;Heat shock protein 60)
- sod-5 (Superoxide dismutase)
- sod-2 (Superoxide dismutase)
- sma-6 (Serine/threonine-protein kinase receptor sma-6)
- K03B8.6 (uncharacterized protein)
- sod-1 (Superoxide dismutase)
- cle-1 (Collagen alpha-1(XVIII) chain;Endostatin domain-containing protein;Fibronectin type-III domain-containing protein)
- eat-3 (Dynamin-like GTPase OPA1, mitochondrial)
- cav-2 (Caveolin-2)
- tyr-2 (ShKT domain-containing protein)
- vab-3 (Paired box protein 6 homolog)
- rig-5 (Ig-like domain-containing protein)
- lam-1 (Laminin subunit beta-1)
- sod-3 (Superoxide dismutase)

Identifier: DOID:1067
Synonyms: compensated glaucoma; compensative glaucoma; glaucoma simplex; Open Angle Glaucomas; simple glaucoma; wide-angle glaucoma
Parent terms: is a glaucoma
Child terms with annotated genes: pigment dispersion syndrome (1); primary open angle glaucoma (25); hydrophthalmos (3); low tension glaucoma (7)
